Set: TG(20:3(5Z,8Z,11Z)/18:4(6Z,9Z,12Z,15Z)/18:3(9Z,12Z,15Z))
Species: Homo sapiens
Database: Harmonizome dataset HMDB Metabolites of Enzymes
Link: http://www.hmdb.ca/metabolites/HMDB51312
Set type: metabolite
Association: protein-metabolite associations by manual literature curation
Measurement: association by literature curation

Genes (34):
APOE, CPT2, MTTP, CES1, APOA5, P4HB, DGAT2, MGLL, PNLIP, APOA1, APOA4, PNLIPRP1, APOC3, CD36, MOGAT2, MOGAT3, PLB1, SLC27A1, MOGAT1, LIPF, LIPE, LPL, CEL, CETP, LIPA,
PNLIPRP2, PNPLA3, LIPC, APOB, LIPG, CPT1A, CPT1B, DGAT1, PNPLA4
